circadian sleep/wake cycle, REM sleep (GO:0042747)
Mus musculus, miEAA, GO Annotations indirect mature

microRNAs (3):
- mmu-miR-136-5p
- mmu-miR-17-5p
- mmu-miR-541-5p
